# PvdS iModulon

Organism: Pseudomonas putida KT2440
Source: iModulonDB, dataset precise321
Method: independent component analysis of an RNA expression compendium
Expression variance explained: 0.66%

Member genes:
- PP_0754: conserved protein of unknown function
- PP_0943: conserved protein of unknown function [Function unknown]
- fumC-I (PP_0944): fumarate hydratase (class 2) [Energy production and conversion]
- PP_0945: conserved protein of unknown function [Function unknown]
- sodA (PP_0946): superoxide dismutase (Mn) [Energy production and conversion]
- PP_2900: conserved protein of unknown function [Inorganic ion transport and metabolism]
- pvdQ (PP_2901): Acyl-homoserine lactone acylase [Function unknown]
- pvdA (PP_3796): L-ornithine 5-monooxygenase [Secondary metabolites biosynthesis, transport, and catabolism]
- PP_3797: conserved membrane protein of unknown function [Function unknown]
- PP_3798: conserved protein of unknown function [Function unknown]
- PP_3799: conserved exported protein of unknown function
- PP_3800: conserved protein of unknown function
- PP_3801: putative Cation ABC transporter, periplasmic cation-binding protein [Inorganic ion transport and metabolism]
- PP_3802: putative Cation ABC transporter, ATP-binding protein [Inorganic ion transport and metabolism]
- PP_3803: putative Cation ABC transporter, permease protein [Inorganic ion transport and metabolism]
- PP_3804: conserved exported protein of unknown function [Inorganic ion transport and metabolism]
- PP_3807: Thioesterase [Secondary metabolites biosynthesis, transport, and catabolism]
- PP_3808: Antibiotic synthesis protein MbtH [Function unknown]
- pvdR (PP_4209): ABC export system, membrane fusion protein [Cell wall/membrane/envelope biogenesis]
- pvdT (PP_4210): pyoverdine efflux carrier and ATP binding protein [Defense mechanisms]
- ompQ (PP_4211): outer membrane pyoverdine efflux protein [Cell wall/membrane/envelope biogenesis]
- pvdP (PP_4212): pyoverdine biosynthesis related protein [Function unknown]
- pvdM (PP_4213): putative dipeptidase [Amino acid transport and metabolism]
- pvdN (PP_4214): pyoverdine biosynthesis related protein [Cell wall/membrane/envelope biogenesis]
- pvdO (PP_4215): pyoverdine biosynthesis related protein [Cell cycle control, cell division, chromosome partitioning]
- pvdE (PP_4216): pyoverdine ABC export system, fused ATPase and permease components [Inorganic ion transport and metabolism]
- fpvA (PP_4217): outer membrane ferripyoverdine receptor FpvA, TonB-dependent [Cell wall/membrane/envelope biogenesis]
- PP_4218: Lipase/esterase family protein [Lipid transport and metabolism]
- pvdD (PP_4219): non-ribosomal peptide synthetase [Secondary metabolites biosynthesis, transport, and catabolism]
- pvdJ (PP_4220): non-ribosomal peptide synthetase (subunit of ferribactin synthase) [Secondary metabolites biosynthesis, transport, and catabolism]
- pvdI (PP_4221): non-ribosomal peptide synthetase (subunit of ferribactin synthase) [Secondary metabolites biosynthesis, transport, and catabolism]
- PP_4222: putative SyrP protein [Secondary metabolites biosynthesis, transport, and catabolism]
- pvdH (PP_4223): diaminobutyrate-2-oxoglutarate transaminase [Amino acid transport and metabolism]
- pvdL (PP_4243): non-ribosomal peptide synthase (subunit of ferribactin synthase) [Lipid transport and metabolism]
- pvdS (PP_4244): alternative sigma factor [Transcription]
- pvdY (PP_4245): hydroxyproline acetylase [Translation, ribosomal structure and biogenesis]

Regulator: PvdS
Function: Pyoverdine biosynthesis
Category: Secondary metabolite
Overlap with the known regulon: precision 33%, recall 92%
